# EPI-1552-1 (CASP2)

Organism: Homo sapiens
Source: Harmonizome dataset NURSA Protein Complexes
Set type: protein complex
Association: protein-protein complex associations by identification of protein in complex recovered using IP-MS
Measurement: protein complex by immuno-precipitation followed by mass spectrometry

Genes (45):
- ANKRD28 (ankyrin repeat domain 28)
- ANKRD52 (ankyrin repeat domain 52)
- CAPN1 (calpain 1)
- CAPNS1 (calpain small subunit 1)
- CAST (calpastatin)
- CSNK2A2 (casein kinase 2 alpha 2)
- CSNK2B (casein kinase 2 beta)
- DCAF7 (DDB1 and CUL4 associated factor 7)
- DCD (dermcidin)
- EMX1 (empty spiracles homeobox 1)
- EXOSC4 (exosome component 4)
- GNGT1 (G protein subunit gamma transducin 1)
- GOLGA4 (golgin A4)
- HFM1 (helicase for meiosis 1)
- HNRNPL (heterogeneous nuclear ribonucleoprotein L)
- HOXB3 (homeobox B3)
- HSP90AA1 (heat shock protein 90 alpha family class A member 1)
- HSPA1B (heat shock protein family A (Hsp70) member 1B)
- HSPA2 (heat shock protein family A (Hsp70) member 2)
- HSPA5 (heat shock protein family A (Hsp70) member 5)
- HSPA6 (heat shock protein family A (Hsp70) member 6)
- HSPA8 (heat shock protein family A (Hsp70) member 8)
- HSPB1 (heat shock protein family B (small) member 1)
- IGSF21 (immunoglobin superfamily member 21)
- INTS1 (integrator complex subunit 1)
- IPO11 (importin 11)
- KLRF1 (killer cell lectin like receptor F1)
- LBP (lipopolysaccharide binding protein)
- LONP1 (lon peptidase 1, mitochondrial)
- MYO18A (myosin XVIIIA)
- NCAPH2 (non-SMC condensin II complex subunit H2)
- OBSCN (obscurin, cytoskeletal calmodulin and titin-interacting RhoGEF)
- PCBP1 (poly(rC) binding protein 1)
- PPP6C (protein phosphatase 6 catalytic subunit)
- PPP6R2 (protein phosphatase 6 regulatory subunit 2)
- RPL23 (ribosomal protein L23)
- SETMAR (SET and mariner transposase domain methyltransferase)
- SPIN1 (spindlin 1)
- TOP2A (DNA topoisomerase II alpha)
- TUBA3E (tubulin alpha 3e)
- TUBB (tubulin beta class I)
- UBA52 (ubiquitin A-52 residue ribosomal protein fusion product 1)
- UBQLN1 (ubiquilin 1)
- UBQLN4 (ubiquilin 4)
- XRCC6 (X-ray repair cross complementing 6)
